Set: PMC4446786 F1
Species: Homo sapiens
Database: Enrichr library PFOCR Pathways 2023
Study: PMC4446786
Set type: genes read from a pathway figure of a published paper
Resource: https://pfocr.wikipathways.org/

Genes (10):
DEPTOR, IGF1, IRS1, IRS2, JAK2, MLST8, MTOR, RHEB, SLC1A5, SLC7A5
